# negative regulation of gene expression

Organism: Dictyostelium discoideum
Source: Gene Ontology annotations
Aspect: biological process
Evidence codes: HDA high-throughput direct assay; HMP high-throughput mutant phenotype; IDA direct assay; IEA electronic annotation; IEP expression pattern; IGI genetic interaction; IMP mutant phenotype

Any process that decreases the frequency, rate or extent of gene expression. Gene expression is the process in which a gene's coding sequence is converted into a mature gene product (protein or RNA).

Genes annotated directly (24):
- sir2D (NAD(+)-dependent deacetylase, silent information regulator protein family protein): acts upstream of or within, IMP (has input acaA; has input cadA; has input csaA; has input gbfA; has input regA) PMID:27528044
- mybE (myb domain-containing protein): acts upstream of or within, IMP (has input DDB_G0271852) PMID:20080085; IMP (has input btg; part of slug development involved in sorocarp development) PMID:20300194
- rasG (Ras GTPase): acts upstream of or within, IMP (has input pdsA; has input carA-1) PMID:8754814
- snfA (AMP-activated protein kinase alpha subunit): acts upstream of or within, IMP (has input ctnA; has input csaA; has input ecmA) PMID:28701378
- cpnC (copine C): acts upstream of or within, IMP (has input csaA; part of sorocarp development) PMID:38378453
- hbx4 (homeodomain containing protein): acts upstream of or within, IMP (has input cadA) PMID:21536038
- DDB_G0274743 (MIZ-type zinc finger-containing protein): acts upstream of or within, IMP (has input cudA; has input ecmF; has input expl7) PMID:21933174
- glkA (GSK family protein kinase): involved in, HDA (has input DDB_G0288591; has input DDB_G0275673; has input DDB_G0269418; has input DDB_G0292574; has input DDB_G0268102) PMID:31581556
- yakA (DYRK family protein kinase): involved in, IMP (has input gcsA) PMID:24373846
- atg1 (ULK family protein kinase): involved in, IDA (has regulation target abcB2; has regulation target abpC; has regulation target acpB; has regulation target alrB; has regulation target chcA) PMID:39056773
- DDB_G0284253 (hypothetical protein): acts upstream of or within, IMP (has input cadA; has input ctnA) PMID:29877566
- DDB_G0282861 (hypothetical protein): acts upstream of or within, IMP (has input ctnA) PMID:39753197
- DDB_G0285927 (aminoadipate-semialdehyde dehydrogenase-phosphopantetheinyl transferase): acts upstream of or within, HMP (has input lmcA; has input glnA2; has input UniProtKB:P02889; has input DDB_G0283629; has input UniProtKB:Q8STF9) PMID:41191498; HMP (has input lmcA; has input rrpC; happens during culmination involved in sorocarp development) PMID:41191498; HMP (has input lmcA; has input DDB_G0281853; has input rrpC; happens during aggregation involved in sorocarp development) PMID:41191498
- carB (G-protein-coupled receptor): acts upstream of or within, IEP (has input pspB) PMID:8436297
- pkaC (PKA family protein kinase): involved in, IMP (has input pdsA) PMID:23473502
- dimB (hypothetical protein): involved in, IMP (has input DDB_G0271852) PMID:20080085; IMP (has input btg; part of slug development involved in sorocarp development) PMID:20300194; IMP (has input pspA) PMID:22253818
- sir2A (NAD(+)-dependent deacetylase, silent information regulator protein family protein): acts upstream of or within, IMP (has input atg1; part of sorocarp development) PMID:29872023
- stlA (beta-ketoacyl synthase family protein): acts upstream of or within, IMP (has input piaA) PMID:25222736; IGI with stlB (has input DDB_G0283453) PMID:27305283
- stlB (beta-ketoacyl synthase family protein): acts upstream of or within, IGI with stlA (has input DDB_G0283453) PMID:27305283
- lkb1 (CAMKL family protein kinase): involved in, IMP (has input ecmB) PMID:22020250
- carD (G-protein-coupled receptor): acts upstream of or within, IMP (has input pspB; has input cotB) PMID:7958880
- dnmA (DNA -methyltransferase): involved in, IMP (has input DDB_G0271914; has input DDB_G0291538; has input DDB_G0269666; has input UniProtKB:Q8WW01) PMID:40611661
- DDB_G0291342 (C2H2-type zinc finger-containing protein): acts upstream of or within, IMP (has input patA; has input ecmA; has input ecmB; has input cupC; part of response to calcium ion) PMID:22944283
- DDB_G0279427 (sestrin-like protein): acts upstream of or within, IMP (has input snfA) PMID:30744820

Genes annotated directly: involved in, IEA (5):
- DDB_G0273137 (hypothetical protein)
- DDB_G0273617 (hypothetical protein)
- DDB_G0274523 (RNA recognition motif-containing protein RRM)
- DDB_G0290307 (ELAVL1-like protein)
- DDB_G0291486 (RNA recognition motif-containing protein RRM)

Further genes annotated to more specific terms (129):
lsm4, hcpB, agnC, DDB_G0287243, DDB_G0274483, DDB_G0278425, DDB_G0293294, rrpC, agnD, DDB_G0271396, H2Av2, drnA-1, DDB_G0284053, srp9, agnA, DDB_G0267596, DDB_G0285973, rrpA, sid1, ncbp2, DDB_G0275289, DDB_G0267556, DDB_G0281431, hcpA, DDB_G0286697,
exosc10, DDB_G0268186, DDB_G0292932, DDB_G0285269, H2AZ, mrt4, DDB_G0284153, DDB_G0291310, DDB_G0283447, DDB_G0283063, gpbB, rpl13a, DDB_G0281363, DDB_G0294595, DDB_G0281623, DDB_G0280251, DDB_G0268224, DDB_G0285377, DDB_G0278757, DDB_G0269278, DDB_G0277211, DDB_G0272056, DDB_G0273673, rpb2, snd1,
DDB_G0283719, DDB_G0271100, DDB_G0278761, DDB_G0292914, DDB_G0285529, DDB_G0279309, ifkC, DDB_G0292692, ncbp1, DDB_G0288469, drnA-2, rrpB, DDB_G0292960, DDB_G0289921, dcp2, DDB_G0287979, H2Av3, pan3, DDB_G0276713, pan2, sir2C, hcpC, DDB_G0272470, DDB_G0271832, DDB_G0275005,
DDB_G0275159, DDB_G0267794, DDB_G0284475, DDB_G0277375, DDB_G0268024, pufA, DDB_G0271962, DDB_G0284577, DDB_G0285531, agnB, DDB_G0288241, smg1, ddx6, DDB_G0285991, DDB_G0276783, DDB_G0285435, DDB_G0293614, DDB_G0269778, DDB_G0271052, DDB_G0284217, agnE, DDB_G0277761, DDB_G0292240, DDB_G0285205, isw,
DDB_G0272748, capB, H2AX, DDB_G0289461, DDB_G0283065, DDB_G0269426, dotA, upf1, xrn1, febA, H2Av1, DDB_G0273237, magoh, DG1091, abcF3, drnB, DDB_G0270096, DDB_G0291328, DDB_G0272997, DDB_G0274269, lsm7, DG1040, lsm1, DDB_G0268244, pelo,
xrn2, ifkB, ifkA, DDB_G0274959

Identifier: GO:0010629
Parent terms: is a regulation of gene expression; is a negative regulation of macromolecule biosynthetic process
Regulates: negatively regulates gene expression
Child terms with annotated genes: mRNA catabolic process (68); transposable element silencing (1); post-transcriptional gene silencing (9); negative regulation of translation (21); regulatory ncRNA-mediated gene silencing (23); negative regulation of gene expression, epigenetic (29); mRNA destabilization (25)
